Fetal Development-L1-Stellate Cells
Homo sapiens, Enrichr library Azimuth 2023

Set type: marker genes of a cell type
Resource: https://azimuth.hubmapconsortium.org/

Genes (9):
ALB, CCBE1, COLEC10, COLEC11, HGF, HHIP, IGFBP3, NR1H4, PTH1R
